oxaloacetate metabolic process
Macaca mulatta, Gene Ontology annotations

The chemical reactions and pathways involving oxaloacetate, the anion of oxobutanedioic acid, an important intermediate in metabolism, especially as a component of the TCA cycle.

Identifier: GO:0006107
Synonyms: oxaloacetate metabolism
Parent terms: is a dicarboxylic acid metabolic process
Aspect: biological process
Evidence codes: IBA biological aspect of ancestor; IEA electronic annotation

Genes annotated directly (4):
- ACLY (ATP citrate lyase): involved in, IEA
- FAHD1 (fumarylacetoacetate hydrolase domain containing 1): involved in, IEA
- LOC704637 (oxaloacetate tautomerase FAHD2A, mitochondrial): involved in, IEA
- PCK1 (phosphoenolpyruvate carboxykinase 1): involved in, IBA; IEA

Genes annotated directly: involved in, IBA (4):
MDH1, MDH1B, NIT2, PCK2
